GO term: mitotic nuclear membrane disassembly
Species: Homo sapiens
Database: Gene Ontology annotations
Description: The mitotic cell cycle process in which the controlled partial or complete breakdown of the nuclear membranes during occurs during mitosis.
Identifier: GO:0007077
Synonyms: mitotic nuclear envelope breakdown
Parent terms: is a nuclear membrane disassembly; is a mitotic cell cycle process
Aspect: biological process
Evidence codes: IDA direct assay; IEA electronic annotation; IMP mutant phenotype; TAS traceable author statement

Genes annotated directly (4):
- CDK1 (cyclin dependent kinase 1): involved in, IDA (part of G2/M transition of mitotic cell cycle) PMID:2188730
- DCTN1 (dynactin subunit 1): involved in, IMP PMID:20679239
- PRKCA (protein kinase C alpha): involved in, TAS; IEA
- PRKCB (protein kinase C beta): involved in, TAS; IEA

Genes annotated directly: involved in, TAS (5):
VRK1, NEK6, PLK1, CTDNEP1, LPIN1
